Organism: Xenopus tropicalis
Source: Alliance of Genome Resources disease annotations
Further genes annotated only to more specific terms: 709
Evidence codes: IEA electronic annotation

Associated genes (17):
- acsl1 (acyl-CoA synthetase long chain family member 1 protein): marker via orthology, IEA based on Acsl1 (Rno)
- adm (adrenomedullin): marker via orthology, IEA based on Adm (Rno)
- bdnf (brain-derived neurotrophic factor): marker via orthology, IEA based on Bdnf (Rno)
- col1a1 (collagen, type I, alpha 1): marker via orthology, IEA based on Col1a1 (Rno)
- col1a2 (collagen type I alpha 2): marker via orthology, IEA based on Col1a2 (Rno)
- gip (gastric inhibitory polypeptide): marker via orthology, IEA based on Gip (Rno)
- LOC116406461 (UDP-glucuronosyltransferase 1-1-like): marker via orthology, IEA based on Ugt1a1 (Rno)
- nefl (neurofilament light chain): marker via orthology, IEA based on Nefl (Rno)
- nefm (neurofilament medium chain): marker via orthology, IEA based on Nefm (Rno)
- nphs1 (NPHS1 nephrin): marker via orthology, IEA based on Nphs1 (Rno)
- nphs2 (NPHS2 podocin): marker via orthology, IEA based on Nphs2 (Rno)
- oxt (oxytocin/neurophysin I prepropeptide): marker via orthology, IEA based on Oxt (Rno)
- oxtr (oxytocin receptor): marker via orthology, IEA based on Oxtr (Rno)
- ramp2 (receptor activity modifying protein 2): marker via orthology, IEA based on Ramp2 (Rno)
- si (sucrase-isomaltase): marker via orthology, IEA based on Si (Rno)
- ugt1a1 (UDP glucuronosyltransferase 1 family, polypeptide A1): marker via orthology, IEA based on Ugt1a1 (Rno)
- zeb2 (zinc finger E-box binding homeobox 2): marker via orthology, IEA based on Zeb2 (Rno)

Disease: nutrition disease
An acquired metabolic disease that is characterized by an insufficient intake of food or of certain nutrients, by an inability of the body to absorb and use nutrients, or by overconsumption of certain foods.
Identifier: DOID:374
Synonyms: Nutritional Disorder; nutritional disorders; Nutrition Disorder; nutrition disorders
Parent terms: is a acquired metabolic disease; is a Nutritional and Metabolic Diseases
Child terms with annotated genes: overnutrition (589); Infant Nutrition Disorders (2); Malnutrition (193)
